Organism: Mus musculus
Source: miEAA, miRWalk GO mature

microRNAs (2):
- mmu-miR-17-5p
- mmu-miR-466h-5p

microRNA set: GO0006573 valine metabolic process
